microRNA set: GAP43
Species: Homo sapiens
Database: miEAA, miRTarBase mature

microRNAs (8):
hsa-miR-3125 hsa-miR-3614-5p hsa-miR-363-3p hsa-miR-3916 hsa-miR-6758-5p hsa-miR-6856-5p hsa-miR-6859-5p hsa-miR-890
